# M band

Organism: Caenorhabditis elegans
Source: Gene Ontology annotations
Aspect: cellular component
Evidence codes: HDA high-throughput direct assay; IBA biological aspect of ancestor; IDA direct assay; IEA electronic annotation

The midline of aligned thick filaments in a sarcomere; location of specific proteins that link thick filaments. Depending on muscle type the M band consists of different numbers of M lines.

Genes annotated directly (31):
- lim-8 (PDZ domain-containing protein): located in, IDA PMID:17761533
- igdb-2 (Ig-like and fibronectin type-III domain-containing protein 2): is active in, IBA
- igdb-1 (Ig-like and fibronectin type-III domain-containing protein 1): is active in, IBA
- unc-98 (Zinc finger protein unc-98): located in, IDA PMID:12808046
- unc-95 (LIM domain-containing protein unc-95): located in, IDA PMID:15210732; IDA PMID:27009202; IEA
- zyx-1 (Zyxin): located in, IDA PMID:18094057; IEA
- spon-1 (Spondin-1): located in, IDA PMID:18614580
- unc-112 (Protein unc-112): located in, IDA PMID:10893272; IDA PMID:22761445; IDA PMID:23283987; IEA
- pxl-1 (Paxillin homolog 1): located in, IDA PMID:21633109; IEA
- unc-89 (Muscle M-line assembly protein unc-89): located in, IDA PMID:19244614; IDA PMID:23283987; IEA
- eva-1 (Protein eva-1;SUEL-type lectin domain-containing protein): located in, HDA (part of body wall muscle cell) PMID:21611156
- unc-70 (Spectrin beta chain): located in, IDA PMID:10811831
- unc-52 (Basement membrane proteoglycan;Basement membrane-specific heparan sulfate proteoglycan core protein;Ig-like domain-containing protein): located in, IEA
- scpl-1 (CTD small phosphatase-like protein 1): located in, IDA PMID:18337465; IEA
- pat-2 (Integrin alpha pat-2): located in, IDA (part of body muscle cell; part of engulfing cell) PMID:22615577
- clp-1 (Calpain clp-1): located in, IDA PMID:22479198; IEA
- slo-1 (BK channel;Calcium-activated potassium channel slo-1): located in, IDA PMID:16527307
- cas-1 (Adenylyl cyclase-associated protein;C-CAP/cofactor C-like domain-containing protein): is active in, IDA PMID:22623720
- tns-1 (Tensin homolog): located in, HDA (part of body wall muscle cell) PMID:21611156
- tln-1 (FERM domain-containing protein;I/LWEQ domain-containing protein;Talin central domain-containing protein): located in, IDA PMID:8856663
- unc-96 (CRE-UNC-96 protein): located in, IDA PMID:16790495
- unc-23 (BAG domain-containing protein): located in, IDA (part of body wall muscle cell) PMID:25053410; IDA (part of body wall muscle cell) PMID:26435886
- pat-4 (Integrin-linked protein kinase homolog pat-4): located in, IDA PMID:12015115; IDA (part of striated muscle tissue; part of body wall) PMID:17662976; IDA PMID:23283987; IEA
- unc-22 (Twitchin;non-specific serine/threonine protein kinase): is active in, IBA
- cpna-1 (Copine family protein 1): located in, IDA PMID:23283987; IEA
- pat-3 (Integrin beta pat-3): located in, IDA PMID:22479198; IDA (part of body muscle cell; part of engulfing cell) PMID:22615577; IDA PMID:23283987; IDA PMID:7744961; 1 more
- unc-82 (Protein kinase domain-containing protein): located in, IDA PMID:19901071
- mel-26 (Protein maternal effect lethal 26;Protein roadkill): located in, IDA PMID:22621901; IEA
- unc-97 (LIM domain-containing protein unc-97): located in, IDA PMID:9885243
- pat-6 (Paralyzed arrest at two-fold protein 6): located in, IDA PMID:12781130; IDA PMID:23283987; IEA
- hsp-25 (SHSP domain-containing protein): located in, IDA PMID:10734099

Identifier: GO:0031430
Synonyms: M disc; mesophragma
Parent terms: is a cellular anatomical structure; part of A band
